Organism: Homo sapiens
Source: Enrichr library Azimuth 2023
Set type: marker genes of a cell type
Resource: https://azimuth.hubmapconsortium.org/

Genes (9):
ST18, SHTN1, SLC39A13-AS1, ZNF366, CPVL, LAD1, CCDC26, CLEC10A, RTN1

Set: Tonsil-L1-Dendritic
